Organism: Homo sapiens
Source: Enrichr library Reactome 2022
Set type: genes taking part in a curated pathway
Resource: https://reactome.org/download-data

Genes (98):
ABCA4, AGRN, AKR1B10, AKR1C1, AKR1C3, AKR1C4, APOA1, APOA4, APOB, APOC2, APOC3, APOE, APOM, AWAT2, BCO1, BCO2, C1D, CALM1, CAMKMT, CHURC1-FNTB, CLPS, CNGA1, CNGB1, CYP4V2, DHRS3,
DHRS9, FNTA, GNAT1, GNB1, GNB5, GNGT1, GPC1, GPC2, GPC3, GPC4, GPC5, GPC6, GPIHBP1, GRK1, GRK4, GRK7, GUCA1B, GUCA1C, GUCY2D, GUCY2F, HSD17B1, HSD17B6, HSPG2, LDLR, LOC118142757,
LPL, LRAT, LRP10, LRP12, LRP2, LRP8, METAP1, METAP2, MYO7A, NAPEPLD, NMT1, NMT2, OPN1LW, OPN1MW3, OPN1SW, PDE6A, PDE6B, PDE6G, PLB1, PNLIP, PPEF1, PRKCA, PRKCQ, RBP1, RBP3,
RBP4, RCVRN, RDH10, RDH11, RDH12, RDH16, RDH5, RDH8, RETSAT, RGS9BP, RHO, RIMBP2, RLBP1, RNF7, RPE65, SDC1, SDC2, SDC3, SDC4, SDR9C7, SLC24A1, STRA6, TTR

Gene list: Visual Phototransduction R-HSA-2187338
